GO term: transcription cis-regulatory region binding
Species: Dictyostelium discoideum
Database: Gene Ontology annotations
Description: Binding to a specific sequence of DNA that is part of a regulatory region that controls transcription of that section of the DNA. The transcribed region might be described as a gene, cistron, or operon.
Identifier: GO:0000976
Synonyms: transcription regulatory region sequence-specific DNA binding
Parent terms: is a transcription regulatory region nucleic acid binding; is a sequence-specific double-stranded DNA binding
Child terms with annotated genes: RNA polymerase II transcription regulatory region sequence-specific DNA binding (52); cis-regulatory region sequence-specific DNA binding (60); RNA polymerase III transcription regulatory region sequence-specific DNA binding (8); core promoter sequence-specific DNA binding (5); transcription termination site sequence-specific DNA binding (7); RNA polymerase I transcription regulatory region sequence-specific DNA binding (1)
Aspect: molecular function
Evidence codes: IBA biological aspect of ancestor; IDA direct assay; ISS sequence or structural similarity

Genes annotated directly (8):
- DDB_G0271052 (CHR group protein): enables, ISS
- DDB_G0284091 (hypothetical protein): enables, IDA PMID:10620373
- DDB_G0287317 (hypothetical protein): enables, IDA PMID:29704004
- dimB (hypothetical protein): enables, IDA (has input ecmB; part of response to differentiation-inducing factor 1) PMID:21458438; IDA PMID:22253818
- gtaC (GATA zinc finger domain-containing protein 3): enables, IDA (has input carA-1; has input carC; has input acaA; has input psiH; has input DDB_G0289831) PMID:26144553; IBA
- hbx4 (homeodomain containing protein): enables, IDA PMID:21536038
- rblA (Rb-like protein): enables, ISS
- rfa1 (OB fold-containing protein, nucleic acid binding): enables, IDA PMID:9837714

Genes annotated directly: enables, IBA (18):
- DDB_G0269936 (hypothetical protein)
- DDB_G0271754 (hypothetical protein)
- DDB_G0280261 (hypothetical protein)
- DDB_G0290947 (hypothetical protein)
- DDB_G0292990 (hypothetical protein)
- gtaE (GATA zinc finger domain-containing protein 5)
- gtaF (GATA zinc finger domain-containing protein 6)
- gtaG (GATA zinc finger domain-containing protein 7)
- gtaH (GATA zinc finger domain-containing protein 8)
- gtaI (GATA zinc finger domain-containing protein 9)
- gtaJ (GATA zinc finger domain-containing protein 10)
- gtaK (GATA zinc finger domain-containing protein 11)
- gtaL (GATA zinc finger domain-containing protein 12)
- gtaN (GATA zinc finger domain-containing protein 14)
- gtaO (GATA zinc finger domain-containing protein 15)
- stkA (GATA zinc finger domain-containing protein 1)
- taf2 (TFIID subunit)
- wrky1 (hypothetical protein)

Further genes annotated to more specific terms (74):
- bdp1 (myb domain-containing protein)
- brf1 (TATA box-binding protein-associated factor, RNA polymerase III, subunit 2)
- bzpC (hypothetical protein)
- bzpF (hypothetical protein)
- bzpJ (hypothetical protein)
- bzpL (hypothetical protein)
- DDB_G0267532 (hypothetical protein)
- DDB_G0268506 (hypothetical protein)
- DDB_G0268660 (DNA2/NAM7 helicase family protein)
- DDB_G0268662 (DNA2/NAM7 helicase family protein)
- DDB_G0268866 (hypothetical protein)
- DDB_G0268914 (hypothetical protein)
- DDB_G0268924 (hypothetical protein)
- DDB_G0269842 (hypothetical protein)
- DDB_G0270046 (hypothetical protein)
- DDB_G0270410 (PHD zinc finger-containing protein)
- DDB_G0270760 (hypothetical protein)
- DDB_G0273231 (hypothetical protein)
- DDB_G0273679 (hypothetical protein)
- DDB_G0274399 (DNA2/NAM7 helicase family protein)
- DDB_G0274687 (hypothetical protein)
- DDB_G0274953 (hypothetical protein)
- DDB_G0275091 (hypothetical protein)
- DDB_G0279243 (hypothetical protein)
- DDB_G0279565 (hypothetical protein)
- DDB_G0279767 (hypothetical protein)
- DDB_G0279863 (hypothetical protein)
- DDB_G0281165 (heat shock factor -type DNA-binding domain-containing protein)
- DDB_G0283201 (hypothetical protein)
- DDB_G0283945 (hypothetical protein)
- DDB_G0284441 (hypothetical protein)
- DDB_G0285243 (hypothetical protein)
- DDB_G0289529 (hypothetical protein)
- DDB_G0290073 (hypothetical protein)
- DDB_G0291342 (C2H2-type zinc finger-containing protein)
- DDB_G0291904 (hypothetical protein)
- DDB_G0293590 (NF-X1-type zinc finger-containing protein)
- DDB_G0293846 (hypothetical protein)
- drap1 (hypothetical protein)
- dstA (signal transducer and activator of transcription family protein)
- dstB (signal transducer and activator of transcription family protein)
- dstC (signal transducer and activator of transcription family protein)
- dstD (signal transducer and activator of transcription family protein)
- E2F (transcription factor E2F/dimerisation partner family protein)
- gtaQ (GATA zinc finger domain-containing protein 17)
- gtaT (GATA zinc finger domain-containing protein 20)
- gtaX (GATA zinc finger domain-containing protein 24)
- gtf2a1 (transcription factor IIA, large chain)
- gtf2b (transcription initiation factor IIB)
- hbx10 (homeodomain containing protein)
- hbx11 (homeodomain containing protein)
- hbx2 (homeodomain containing protein)
- hbx3 (homeodomain containing protein)
- hbx6 (homeodomain containing protein)
- hbx9 (homeodomain containing protein)
- jcdH (transcription factor jumonji, jmjC domain-containing protein)
- mybA (myb domain-containing protein)
- mybAA (myb domain-containing protein)
- mybB (myb domain-containing protein)
- mybC (myb transcription factor)
- mybD (myb domain-containing protein)
- mybL (hypothetical protein)
- mybN (hypothetical protein)
- mybQ (myb domain-containing protein)
- nfyB (hypothetical protein)
- nfyC-1 (hypothetical protein)
- nfyC-2 (hypothetical protein)
- srfA (MADS-box transcription factor)
- srfB (hypothetical protein)
- srfC (hypothetical protein)
- srfD (hypothetical protein)
- tcea1 (RNA polymerase II elongation factor)
- tfdp2 (transcription factor E2F/dimerisation partner family protein)
- trfA (hypothetical protein)
